Set: alprazolam
Species: Homo sapiens
Database: Enrichr library DSigDB
Set type: genes related to a drug: targets, kinase assay hits, perturbation signatures and literature links
Resource: http://tanlab.ucdenver.edu/DSigDB/DSigDBv1.0/

Genes (27):
AR ATAD5 BRD2 BRD3 BRD4 BRDT CREBBP ESR1 GABRA1 GABRA2 GABRA3 GABRA4 GABRA5 GABRA6 GABRB1 GABRB2 GABRB3 GABRD GABRE GABRG1 GABRG2 GABRG3 GABRP GABRQ HPGD
NR3C1 PBRM1
